Pathway: Acetaminophen Metabolism Pathway
Species: Rattus norvegicus
Database: PathWhiz, Enrichment Map gene sets
Identifier: PW000616
Note: members projected from human orthologs

Genes (25):
- Cyp1a2 (cytochrome P450, family 1, subfamily a, polypeptide 2)
- Erp29 (endoplasmic reticulum protein 29)
- Pdia6 (protein disulfide isomerase family A, member 6)
- Hyou1 (hypoxia up-regulated 1)
- Sult2a1 (sulfotransferase family 2A member 1)
- Sult1a1 (sulfotransferase family 1A member 1)
- Cyp2d4 (cytochrome P450, family 2, subfamily d, polypeptide 4)
- Abcc1 (ATP binding cassette subfamily C member 1)
- Abcc4 (ATP binding cassette subfamily C member 4)
- Ugt1a6
- Pdia2 (protein disulfide isomerase family A, member 2)
- Ugt1a1 (UDP glucuronosyltransferase family 1 member A1)
- Gstp1 (glutathione S-transferase pi 1)
- Abcb1a (ATP binding cassette subfamily B member 1A)
- Sdf2l1 (stromal cell-derived factor 2-like 1)
- Abcc5 (ATP binding cassette subfamily C member 5)
- Ugt2b35 (UDP glucuronosyltransferase 2 family, polypeptide B35)
- Abcg2 (ATP binding cassette subfamily G member 2)
- Pdia4 (protein disulfide isomerase family A, member 4)
- Gstt1 (glutathione S-transferase theta 1)
- Dnajb11 (DnaJ heat shock protein family (Hsp40) member B11)
- Ugt1a9 (UDP glucuronosyltransferase family 1 member A9)
- Cyp2a3 (cytochrome P450, family 2, subfamily a, polypeptide 3)
- Cyp2e1 (cytochrome P450, family 2, subfamily e, polypeptide 1)
- Hspa5 (heat shock protein family A (Hsp70) member 5)
